# GO0031065 positive regulation of histone deacetylation

Organism: Mus musculus
Source: miEAA, miRWalk GO mature

microRNAs (10):
- mmu-miR-9-5p
- mmu-miR-124-3p
- mmu-miR-340-5p
- mmu-miR-155-5p
- mmu-miR-7b-5p
- mmu-miR-24-3p
- mmu-let-7b-5p
- mmu-miR-15a-5p
- mmu-miR-149-5p
- mmu-miR-181a-5p
